# adenylate cyclase-activating dopamine receptor signaling pathway

Organism: Sus scrofa
Source: Gene Ontology annotations
Aspect: biological process
Evidence codes: IBA biological aspect of ancestor; IEA electronic annotation

An adenylate cyclase-activating G protein-coupled receptor signaling pathway initiated by dopamine binding to its receptor, and ending with the regulation of a downstream cellular process.

Genes annotated directly (3):
- GNAL (G protein subunit alpha L): involved in, IBA
- GNAS (GNAS complex locus): involved in, IBA
- DRD1 (dopamine receptor D1): involved in, IEA; IBA

Genes annotated directly: involved in, IEA (4):
- ADCY6 (adenylate cyclase 6)
- DRD3 (dopamine receptor D3)
- DRD5 (dopamine receptor D5)
- PTGER1 (prostaglandin E receptor 1)

Identifier: GO:0007191
Synonyms: dopamine receptor, adenylate cyclase activating pathway; dopamine receptor, adenylyl cyclase activating pathway
Parent terms: is a adenylate cyclase-activating G protein-coupled receptor signaling pathway; is a G protein-coupled dopamine receptor signaling pathway
